Set: CDC42 signaling events
Species: Homo sapiens
Database: Harmonizome dataset PID Pathways
Link: http://public.ndexbio.org/#/network/50b98ae0-6190-11e5-8ac5-06603eb7f303
Set type: pathway
Association: protein-pathway associations from curated pathways
Measurement: association by literature curation

Genes (69):
ACTR2, ACTR3, APC, ARHGDIA, ARHGEF6, ARHGEF7, ARPC1B, ARPC2, ARPC3, ARPC5, ATF2, BAIAP2, BCAR1, BRAF, CBL, CDC42, CDC42BPA, CDH1, CFL1, CTNNA1, CTNNB1, DIAPH3, DLG1, ENAH, EPS8,
EXOC7, F2RL2, GSK3B, HES5, HRAS, IQGAP1, IQGAP3, JUN, LIMK1, LIMK2, MAP2K3, MAP2K4, MAP2K6, MAP2K7, MAP3K1, MAP3K11, MAPK1, MAPK14, MAPK3, MAPK8, MAPK9, MTOR, MYL2, PAK1, PAK2,
PAK4, PARD6A, PAX6, PIK3CA, PIK3R1, PLD1, PRKCE, PRKCZ, RAC1, RAF1, RASGRF1, RPS6KB1, SEPTIN2, SRC, TIAM1, TNK2, VAV2, WASL, YES1
